Drugs and their targets in the Therapeutic Target Database (DSigDB)
Organism: Homo sapiens

4-METHYLPYRIDINE: inhibitor of TBXAS1
tetrahydroquinoline 40: inhibitor of TBXAS1
ozagrel hydrochloride: inhibitor of TBXAS1
Cgs 22652: inhibitor of TBXAS1
Parogrelil hydrochloride: multitarget of TBXAS1; inhibitor of TBXAS1; drug s of TBXAS1
CHEMBL166834: inhibitor of TBXAS1
CHEMBL166731: inhibitor of TBXAS1
PYRIDINE: inhibitor of TBXAS1
CHEMBL11811: inhibitor of TBXAS1
PIRMAGREL: inhibitor of TBXAS1
6-imidazol-1-ylisoquinoline: inhibitor of TBXAS1
CHEMBL167372: inhibitor of TBXAS1
DAZOXIBEN: inhibitor of TBXAS1
dihydroquinoline 31: inhibitor of TBXAS1, PTGS1
UNII-3750D0U8B5: drug s of TEK
UNII-J8AY0Z4CBP: drug s of TEK, FLT1
CEP-7055: multitarget of TEK, KDR; inhibitor of TEK, KDR; drug s of TEK, KDR
CHEMBL304760: inhibitor of TEK, KDR, LCK
CHEMBL314627: inhibitor of TEK, SRC, LCK
ozagrel: inhibitor of TEP1, TBXAS1, MAPK14; drug s of TEP1, MAPK14
Aurasperone A: inhibitor of TERT
NSC-745888: inhibitor of TERT
lividomycin A: inhibitor of TERT
STK368283: inhibitor of TERT
NSC-745798: inhibitor of TERT
2,7-Diaminoanthraquinone: inhibitor of TERT
NSC-745799: inhibitor of TERT
2,7-Bis(propionamido)anthraquinone: inhibitor of TERT
NSC-745796: inhibitor of TERT
2,7-Bis[3-(piperazino)propionamido]anthraquinone: inhibitor of TERT
NSC-745884: inhibitor of TERT
2,7-Bis(benzoamido)anthraquinone: inhibitor of TERT
2,7-Bis(cyclopropanecarbonamido)anthraquinone: inhibitor of TERT
2,7-Bis(3-chloropropionamido)anthraquinone: inhibitor of TERT
2,7-Bis[2-(propylamino)acetamido]anthraquinone: inhibitor of TERT
2-methyl-3H-naphtho[3,2-e]benzimidazole-6,11-dione: inhibitor of TERT
CHEMBL225618: inhibitor of TERT
2,7-Bis[2-(ethylamino)acetamido]anthraquinone: inhibitor of TERT
2,7-Bis[2-(piperazino)acetamido]anthraquinone: inhibitor of TERT
2,7-Bis[2-(dimethylamino)acetamido]anthraquinone: inhibitor of TERT
